Organism: Homo sapiens
Source: Harmonizome dataset GO Molecular Function Annotations 2015
Set type: molecular function

Genes (35):
- AOC1 (amine oxidase copper containing 1)
- ASIC1 (acid sensing ion channel subunit 1)
- ASIC2 (acid sensing ion channel subunit 2)
- ASIC3 (acid sensing ion channel subunit 3)
- ASIC4 (acid sensing ion channel subunit family member 4)
- ASIC5 (acid sensing ion channel subunit family member 5)
- HCN1 (hyperpolarization activated cyclic nucleotide gated potassium channel 1)
- HCN2 (hyperpolarization activated cyclic nucleotide gated potassium and sodium channel 2)
- HCN3 (hyperpolarization activated cyclic nucleotide gated potassium channel 3)
- HCN4 (hyperpolarization activated cyclic nucleotide gated potassium channel 4)
- NALCN (sodium leak channel, non-selective)
- PKD2 (polycystin 2, transient receptor potential cation channel)
- PKD2L1 (polycystin 2 like 1, transient receptor potential cation channel)
- SCN10A (sodium voltage-gated channel alpha subunit 10)
- SCN11A (sodium voltage-gated channel alpha subunit 11)
- SCN1A (sodium voltage-gated channel alpha subunit 1)
- SCN1B (sodium voltage-gated channel beta subunit 1)
- SCN2A (sodium voltage-gated channel alpha subunit 2)
- SCN2B (sodium voltage-gated channel beta subunit 2)
- SCN3A (sodium voltage-gated channel alpha subunit 3)
- SCN3B (sodium voltage-gated channel beta subunit 3)
- SCN4A (sodium voltage-gated channel alpha subunit 4)
- SCN4B (sodium voltage-gated channel beta subunit 4)
- SCN5A (sodium voltage-gated channel alpha subunit 5)
- SCN7A (sodium voltage-gated channel alpha subunit 7)
- SCN8A (sodium voltage-gated channel alpha subunit 8)
- SCN9A (sodium voltage-gated channel alpha subunit 9)
- SCNN1A (sodium channel epithelial 1 subunit alpha)
- SCNN1B (sodium channel epithelial 1 subunit beta)
- SCNN1D (sodium channel epithelial 1 subunit delta)
- SCNN1G (sodium channel epithelial 1 subunit gamma)
- SHROOM2 (shroom family member 2)
- SLC4A11 (solute carrier family 4 member 11)
- TRPM2 (transient receptor potential cation channel subfamily M member 2)
- TRPM5 (transient receptor potential cation channel subfamily M member 5)

Set: sodium channel activity
Catalysis of facilitated diffusion of a sodium ion (by an energy-independent process) involving passage through a transmembrane aqueous pore or channel without evidence for a carrier-mediated mechanism. (Gene Ontology, GO_0005272)
Link: http://amigo.geneontology.org/amigo/term/GO:0005272
